Trigeminal neuralgia
Homo sapiens, Enrichr library Rare Diseases GeneRIF Gene Lists

Set type: genes associated with a disease
Resource: https://www.ncbi.nlm.nih.gov/gene/about-generif

Genes (14):
- SLC6A4 (solute carrier family 6 member 4)
- SCN3A (sodium voltage-gated channel alpha subunit 3)
- NF2 (NF2, moesin-ezrin-radixin like (MERLIN) tumor suppressor)
- ICAM1 (intercellular adhesion molecule 1)
- SCN10A (sodium voltage-gated channel alpha subunit 10)
- ESR1 (estrogen receptor 1)
- CCL2 (C-C motif chemokine ligand 2)
- BMP4 (bone morphogenetic protein 4)
- TRPV1 (transient receptor potential cation channel subfamily V member 1)
- SCN9A (sodium voltage-gated channel alpha subunit 9)
- FGF2 (fibroblast growth factor 2)
- BMP5 (bone morphogenetic protein 5)
- BMP2 (bone morphogenetic protein 2)
- BMP3 (bone morphogenetic protein 3)
